# negative regulation of mitochondrial DNA replication (GO:0090298)

Organism: Homo sapiens
Source: miEAA, GO Annotations indirect mature

microRNAs (2):
- hsa-miR-149-5p
- hsa-miR-30a-5p
